short-chain fatty acid metabolic process
Homo sapiens, Gene Ontology annotations

The chemical reactions and pathways involving a short-chain fatty acid. A short-chain fatty acid has an aliphatic tail containing fewer than 6 carbons.

Identifier: GO:0046459
Synonyms: short-chain fatty acid metabolism
Parent terms: is a fatty acid metabolic process
Child terms with annotated genes: propionate metabolic process (2); butyrate metabolic process (2); short-chain fatty acid catabolic process (7); short-chain fatty acid biosynthetic process (3)
Aspect: biological process
Evidence codes: IDA direct assay; IEA electronic annotation; ISS sequence or structural similarity

Genes annotated directly (3):
- ACOT4 (acyl-CoA thioesterase 4): involved in, IDA PMID:16940157; IEA
- ACOT9 (acyl-CoA thioesterase 9): involved in, ISS
- CRAT (carnitine O-acetyltransferase): involved in, IDA PMID:23485643

Further genes annotated to more specific terms (11):
ACADS, ACSM1, ACSS1, ACSS2, CES1, CES1P1, MCEE, OXSM, PCCA, PCCB, PHYH
